autosomal recessive spinocerebellar ataxia 7
Danio rerio, Alliance of Genome Resources disease annotations

An autosomal recessive cerebellar ataxia that is characterized by onset of progressive gait difficulties, eye movement abnormalities, and dysarthria in the first or second decade of life and that has material basis in compound heterozygous mutation in the TPP1 gene on chromosome 11p15.

Identifier: DOID:0080059
Synonyms: childhood-onset autosomal recessive slowly progressive spinocerebellar ataxia; SCAR7
Parent terms: is a autosomal recessive cerebellar ataxia
Evidence codes: IEA electronic annotation

Associated genes (1):
- tpp1 (tripeptidyl peptidase I): implicated via orthology, IEA based on TPP1 (Hsa)
